# SMYD3 (SET and MYND domain containing 3)

Organism: Homo sapiens
Source: ChEA3 tissue library, cervix
Content: genes co-expressed with the factor in samples of this tissue

Co-expressed genes (300):
AC002075.3, ALDH7A1P1, ZNF75BP, KCNK12, OR2B2, CCDC138, TAS2R13, MSH2, ATP8A2P2, TFAP2B, STRBP, RP11-305L7.5, RP3-406C18.1, SLC5A4, NDUFA9P1, KCNV2, RP11-677N16.1, STXBP5L, POLA1, OR1AA1P, RP1-154J13.3, INSYN2A, OMD, AC012066.1, RP11-820K3.4,
CTBP2P2, OR6L2P, KRT20, NDUFS5P1, RP1-154J13.2, POTEG, RP11-456J20.1, KRT12, RP11-1264N5.1, RP13-210D15.8, COL7A1, MAGEC2, OXTR, RP3-406C18.2, NANOGP4, RP11-767L7.1, AC003989.4, RP11-187E13.3, RAD18, ACTR3B, OR7A19P, SNX18P10, MYH1, CDC45, RP11-85L21.5,
RP11-98J23.1, RWDD4P1, CHCHD4P5, DZIP1L, LRRN3, RP11-173G21.1, ITGA2B, ZNF235, CPLX2, RPL17P17, RP11-420K10.1, WI2-88277B6.1, KYNU, CAMKMT, DDX18P5, RP11-775J23.2, POLE, FBLN7, MARK2P8, POTEC, DOCK5, PDE9A, RP11-762B21.5, OR2B6, RP1-142F18.2,
KIF15, OR51I2, HELLS, STAU2, HSPD1P11, CUZD1, MALSU1, RP11-974F13.5, CLDN18, MORC4, TENT4A, TRAPPC9, SPRN, EIF1P1, PDCL3P5, RP1-106C24.1, CEP72, RP11-241F15.10, GYG2, RPL4P6, CFL1P7, SMC1A, PARPBP, AIMP1P1, CA4,
CEP295NL, NOSTRIN, KNDC1, PCNT, POU5F1P5, PRELID1P3, CENPP, RP11-667F9.1, LAMA5, GPR75, KYAT1, FAM186B, RPSAP51, SUCLA2P2, OR51M1, RP11-428P16.2, FANCB, C17orf78, SHTN1, FANCI, GOLGA8N, RINT1, PPARGC1A, GS1-165B14.2, TATDN2P2,
OR13H1, MTHFD1L, FARS2, RNF113B, RP11-216N14.7, CTPS2, KRT8P38, RYR2, KIAA0825, RP11-848G14.5, NPM1P9, KCTD9P5, SNX18P25, RP11-82O19.2, RP11-164H5.1, MTHFD1P1, CTD-2522E6.4, DENND5B, SMAD2, LIPF, FP325331.1, SRD5A1, KLRC4, EIF4HP2, AC125232.1,
OR52D1, MARK3P1, LRP5L, AP004289.1, RBBP7, OR13K1P, SPC25, EED, GAPDHP39, OR4G1P, RBBP4P1, OTULIN, NCAPG2, TMEM45A, AC069063.2, NAP1L4, LDHAL6CP, RPL7AP34, TAS2R18P, RBM12, CTC-455F18.3, EFCAB6, RP11-567O18.1, RIMKLB, CDC25C,
DDI1, RLIMP1, NANOGP1, RP11-113A11.1, PPHLN1, GPR156, ATPSCKMT, RP11-1G11.2, USP32, LIPJ, RP11-73E6.2, SLC30A3, KIF4A, MCM6, UBE3C, PCSK1, RP11-551G24.2, RP13-39P12.2, INTS7, KRT18P15, CMC2, RP11-438N5.2, WDR76, NEB, MTG1,
KIF24, RP11-186O14.7, BLOC1S6, TAS2R30, TOM1L1, RP5-837J1.1, SPATS2, EXO1, RPL7L1P2, POLQ, GS1-54N10.1, PACRGL, AC000362.1, FRMD5, NUP88, GAPDHP61, MCCC2, DUTP2, NUP98, MRPS5, EEF1A1P3, ORC4, KCNG3, FAM24B, RP11-39E3.4,
GTSE1, AC073091.2, SNX25, PLEKHA1, ERCC6, RNF121, CEP192, RP11-280O24.3, ZNF442, OR51B6, PHB1P19, RPAP3, PPP1R11P2, PTK2, GPR22, DGCR8, CDK5RAP2, SHMT1, SMG1, NDUFB4P2, COG2, PSAPL1, RP1-76C18.1, COA1, ANO2,
ATAD2, KRT39, UROS, MCM5, SPIN2B, FHDC1, GJA6P, FANCA, DDX12P, WDR44, RANBP17, FTO, PDE8B, RPL7P34, GDPD5, DAB2, GSTO3P, TAS2R15P, ANKRD20A8P, RP11-533K9.3, TACR1, WAPL, MFF, ENOX1, MKRN2,
CARS1, GAPDHP71, GJB7, MIPOL1, AC021876.4, KARS1P1, MID1, CCDC77, H2AP, PAXIP1, AC026348.1, ESYT3, PKD1P1, RP11-22B10.3, RNLS, CPLANE1, TAF4B, AGFG1, RRAGB, AP000563.2, NLN, CSTF3, CLASP2, DDX11, OR51Q1
